Gene set: ester
Species: Homo sapiens
Database: Harmonizome dataset Phosphosite Textmining Biological Term Annotations
Set type: biological term
Association: protein-biological term associations by occurrence of biological term in abstracts of publications describing phosphosite on protein
Measurement: association by text-mining

Genes (351):
ABCA1, NR0B2, ANXA2, PPP2R5D, OSBP, RTKN, TSC2, RPS6KB1, CAMK2D, CFL1, PRKAA2, RPS6KA5, ATP1A1, CEACAM1, RPS6KA1, HSPB1, KCNN4, PTPN1, LGALS3, FBXO43, MAPK7, AQP2, STAT5A, CD44, TBK1,
PPP1R14C, AKT2, CREB1, LIMK2, SFN, TDP1, ACACB, MSN, RET, ROS1, TFRC, SLC6A3, STK4, ASGR2, HOXA9, STAR, PDE11A, SPHK2, EPOR, RHO, KIDINS220, KRT17, CAV1, FSHR, ERBB2,
PPP1R1B, TWIST1, GJB1, AGER, FOXO3, SPN, NR4A1, PLCG1, ACLY, KCNH2, CHUK, ITGA6, CHEK1, RB1, PLN, CHN2, PRKCD, RALB, STAT5B, NAXE, IRS2, MAPK3, SGK1, PPARG, SRC,
PDE4C, SLC14A2, PRKCA, PDE4A, LCK, MKNK2, KCNA2, APPL1, ETV6, EGFR, BRAF, EIF4EBP1, ATF2, PDE4D, CES1, SYK, FCGR2B, ENPP1, CSF3R, NR1H3, ICAM1, TCF3, STAT1, KRT8, IRS1,
SORBS3, AGTR1, PPP1R1A, ITPR1, CASP9, ITGB2, ADD1, CHEK2, CTTN, JUN, PIP5K1B, RYR2, SNAP25, IKBKE, CDKN1B, GRB10, PARD3, BLVRA, DUOX1, PRKD2, PTEN, NR3C1, IREB2, NDEL1, PTPN7,
MYLK, PDE6G, PIN1, PDE8A, GRIN1, RAF1, EIF4E, SYT1, CSF1R, MPIG6B, PPP1R14A, PPARA, PPP1R14B, AKT1S1, FURIN, YES1, GDPD5, FOXO1, PDE3A, PRKAA1, STXBP1, SLC6A6, PFKFB1, CDC25A, DISC1,
ADAM17, PRKD1, MAP3K7, NCOA3, CD3G, BAD, MYO6, PIK3CG, ADD3, TRAF2, PIK3R1, EIF2B5, DCX, NCOA1, GSK3B, CACNA1B, BCR, NFKBIB, RALGAPA2, PTK2B, TACSTD2, CDK2, DOK2, BRCA2, RGS9,
CDK4, MARCKS, TP53, H3-3A, SIRT2, ESR1, GFPT1, PRKCQ, PDE4B, AKT1, PGR, INSR, ZAP70, RELA, ANXA1, MCL1, TGM1, SYNJ2, SCNN1B, CDC42BPA, RIMS1, HTR2C, DAG1, MKNK1, ATP7B,
GJA1, TRPC6, WEE1, LPO, MAPK14, JUND, PSEN2, IL2RA, PPP1R12A, FLOT2, ACACA, GRIA1, EZR, CACNA1C, HDAC2, ASIC3, PLA2G4A, NOS3, ACADVL, SH3BP2, ABL1, PLEK, ITGA3, MAPK8, ENPP3,
CD4, CNP, POU2AF1, PLD1, TIGIT, PFKFB2, MPL, GNAZ, GSK3A, MOS, STAT3, PTPN11, PRKCZ, ILF3, SREBF1, SYNJ1, PAM, PDGFRB, SCNN1G, PFKFB3, GRIN2B, NCOA2, NFKBIA, CALD1, PRKCE,
RUNX1, ATR, S100A9, PPARGC1A, CDCA8, NSMF, NOS1, MAPK1, CASR, GNB1, SSH1, INPPL1, SEC14L2, INPP5D, SYN1, MC4R, PPP2CA, PRKCB, CALM1, PDE6H, SDC4, ELK1, MTOR, LY6G6F, HRH1,
GMFB, PDZK1, PLEC, EEF2, PXN, CRYAB, POLR2A, GAB2, CD79A, CSF2RB, UCP1, PGRMC1, NEDD4L, IKBKB, GAP43, JAK2, MYC, BCL10, RPS6, CREBBP, MAPK9, PDPK1, LMNB2, WWC1, PDE5A,
ACE, TH, DPYSL2, DOK1, KMT5A, PEA15, ITGB7, ATF1, TAB1, SHC1, IL4R, CCR5, CNN3, DUSP29, MOK, ATM, CERT1, PTK2, SLC1A2, HNRNPD, MYCL, CSPG4, BRSK1, NDE1, GRID2,
HEXIM1, RDX, NF2, RPE65, ADRA1B, PDE3B, CDCP1, SLC6A2, KCNA1, TRPV1, PITPNA, RASGRP1, H3C1, CAMK2A, PDHA1, ESRRA, AFAP1, TNNI3, MET, LIPE, PDE10A, RAB11A, MAPT, GRIN2A, IL1R1,
VASP
